Relations of Homo sapiens LIMK1 in MSigDB transcription factor motif sets, through Pathway Commons

LIMK1 has its expression controlled by ESRRA; JUN; MAFG; NFE2; NFE2L2.